GO term: positive regulation of muscle atrophy
Species: Sus scrofa
Database: Gene Ontology annotations
Description: Any process that activates or increases the frequency, rate or extent of muscle atrophy.
Identifier: GO:0014737
Parent terms: is a regulation of muscle atrophy; is a positive regulation of muscle adaptation
Regulates: positively regulates muscle atrophy
Aspect: biological process
Evidence codes: IEA electronic annotation; ISS sequence or structural similarity

Genes annotated directly (2):
- FOXO3 (forkhead box O3): involved in, IEA
- MYOG (myogenin): involved in, IEA; ISS
